Gene list: D-glucose transmembrane transport
Species: Homo sapiens
Database: Harmonizome dataset GO Biological Process Annotations 2025
Link: http://amigo.geneontology.org/amigo/term/GO:1904659
Set type: biological process
Association: gene-biological process associations from curated gene annotations
Measurement: association by literature curation

Genes (23):
- DHRS7C (dehydrogenase/reductase 7C)
- HNF1A (HNF1 homeobox A)
- PPARD (peroxisome proliferator activated receptor delta)
- PPBP (pro-platelet basic protein)
- RAB4B (RAB4B, member RAS oncogene family)
- SLC2A1 (solute carrier family 2 member 1)
- SLC2A10 (solute carrier family 2 member 10)
- SLC2A11 (solute carrier family 2 member 11)
- SLC2A12 (solute carrier family 2 member 12)
- SLC2A14 (solute carrier family 2 member 14)
- SLC2A2 (solute carrier family 2 member 2)
- SLC2A3 (solute carrier family 2 member 3)
- SLC2A4 (solute carrier family 2 member 4)
- SLC2A5 (solute carrier family 2 member 5)
- SLC2A6 (solute carrier family 2 member 6)
- SLC2A7 (solute carrier family 2 member 7)
- SLC2A8 (solute carrier family 2 member 8)
- SLC2A9 (solute carrier family 2 member 9)
- SLC45A1 (solute carrier family 45 member 1)
- SLC5A1 (solute carrier family 5 member 1)
- SLC5A2 (solute carrier family 5 member 2)
- SLC5A3 (solute carrier family 5 member 3)
- SORT1 (sortilin 1)
